GO term: retina vasculature morphogenesis in camera-type eye
Species: Xenopus tropicalis
Database: Gene Ontology annotations
Description: The process in which the vasculature of the retina is generated and organized.
Identifier: GO:0061299
Synonyms: retinal vasculature morphogenesis
Parent terms: is a anatomical structure morphogenesis; part of retina vasculature development in camera-type eye
Aspect: biological process
Evidence codes: IBA biological aspect of ancestor

Genes annotated directly (1):
- fzd4 (frizzled class receptor 4): involved in, IBA
